Organism: Mus musculus
Source: Rat Genome Database disease ontology annotations
Evidence codes: IAGP association of genotype and phenotype; ISO sequence orthology

Genes annotated directly (1):
- Morc2a (microrchidia 2A): IAGP from MouseDO; ISO from OMIM; ISO from ClinVar PMID:16199547

Disease: Charcot-Marie-Tooth disease axonal type 2Z
A Charcot-Marie-Tooth disease type 2 that has material basis in heterozygous mutation in the MORC2 gene on chromosome 22q12.
Identifier: DOID:0110181
Synonyms: Charcot-Marie-Tooth disease, axonal, autosomal dominant, type 2Z; CHARCOT-MARIE-TOOTH NEUROPATHY, TYPE 2Z; CMT2Z
Parent terms: is a Charcot-Marie-Tooth disease type 2; is a autosomal dominant disease
